Organism: Mus musculus
Source: Gene Ontology annotations
Aspect: biological process
Evidence codes: IMP mutant phenotype

Genes annotated directly (7):
- Nanos2 (nanos C2HC-type zinc finger 2): involved in, IMP PMID:18281459; IMP PMID:19745153
- Pou5f1 (POU domain, class 5, transcription factor 1): acts upstream of or within, IMP PMID:15486564
- Prdm14 (PR domain containing 14): acts upstream of or within, IMP PMID:23670199
- Crebbp (CREB binding protein): acts upstream of or within, IMP PMID:17936260
- Zic3 (zinc finger protein of the cerebellum 3): involved in, IMP PMID:32868762
- Tfap2c (transcription factor AP-2, gamma): acts upstream of or within, IMP PMID:19776388
- Piwil2 (piwi-like RNA-mediated gene silencing 2): involved in, IMP PMID:19114715

Further genes annotated to more specific terms (1):
Jmjd1c

GO term: germ-line stem cell population maintenance
Any process by which an organism or tissue maintains a population of germ-line stem cells.
Identifier: GO:0030718
Parent terms: is a stem cell population maintenance
Child terms with annotated genes: male germ-line stem cell population maintenance (1)
